Organism: Aspergillus nidulans FGSC A4
Source: Gene Ontology annotations
Aspect: molecular function
Evidence codes: IEA electronic annotation

Genes annotated directly (1):
- mfp: enables, IEA

Further genes annotated to more specific terms (1):
ANIA_05000

GO term: (2E)-enoyl-CoA hydratase activity
Catalysis of the reaction: a (3R)-3-hydroxyacyl-CoA = a (2E)-enoyl-CoA + H2O.
Identifier: GO:0080023
Synonyms: (3R)-3-hydroxyacyl-CoA dehydratase activity; 3R-hydroxyacyl-CoA dehydratase activity
Parent terms: is a 3-hydroxyacyl-CoA dehydratase activity
Child terms with annotated genes: very-long-chain (3R)-3-hydroxyacyl-CoA dehydratase activity (1)
